Organism: Homo sapiens
Source: MSigDB 2026.2.Hs, Human Phenotype Ontology

Members (61):
AEBP1, ALPL, C1R, C1S, CAT, CDH11, CLCN7, CLPB, COL3A1, CSTB, CTSC, CYP27A1, DKC1, EDAR, EDARADD, ELANE, ERCC4, FERMT1, FIG4, FOSL2, GFI1, GJA1, ITGB4, KDF1, KRT14,
LMNA, LRP4, LRP6, MIA3, NOTCH2, NTRK1, OSTM1, PARN, PIGT, PLEKHM1, POLR3A, PRKD1, RBM28, RPS6KA3, RSPO1, RUNX2, SASH1, SEC23A, SH3PXD2B, SLC35C1, SNX10, SRP19, TCIRG1, TERC, TERT,
TINF2, TNFRSF11A, TNFRSF11B, TNFSF11, TP63, TRAF6, VAC14, VDR, VPS4B, WNT10A, ZMPSTE24

Gene set: HP_SPONTANEOUS_TOOTH_LOSS
Spontaneous tooth loss. Exfoliation of a tooth more than 2 SD earlier than the normal age for the deciduous teeth and not related to traume or neglect. Exfoliation of a permanent tooth is per se abnormal. [https://orcid.org/0000-0002-9338-3017, PMID:31468724]
Exact source: HP:0006480
